Organism: Mus musculus (genes given as human orthologs)
Source: Harmonizome dataset Allen Brain Atlas Adult Mouse Brain Tissue Gene Expression Profiles
Set type: tissue
Association: gene-tissue associations by differential expression of gene across tissues
Measurement: gene expression by in situ hybridization

High expression (313):
SAP30L, MRGPRF, SLCO2B1, PIGZ, GINS4, ZC3HC1, MRPL47, PHYKPL, BTBD2, OR4C45, POPDC3, TGFB1I1, IL4, SPDYA, KIF12, EPRS1, GPC2, UBR1, BLMH, PFDN1, ARB2A, NAP1L4, CRBN, SPSB2, BCL2L13,
CASP14, SRP54, IARS2, PTCD2, SPINK5, PRR14L, TRIM42, C1QL4, LGALS1, PLXNA3, ZNF605, PWWP3B, RFK, CRYGB, PTGES3, HTRA1, METAP1, OR8D4, ZSCAN22, BCL6, RUBCN, RND3, SPR, SLC18A3, EID3,
HAO1, TATDN1, ERAL1, HOXD9, LRRC27, SYNCRIP, SARM1, MRPL39, ACADM, SRP19, ALKBH4, PACRG, TAS2R60, C1orf159, KLHDC7A, TUBB4A, WNT4, APOBR, BRI3, KRT13, MPPE1, MS4A5, GZMH, SLBP, CALCB,
TNNI2, ACTB, KCNJ1, CHRNA1, FGF18, PAPPA, COQ7, LRRC14, LSM4, WDR7, DDX52, UBE2F, TMIGD1, BCKDK, DIS3, SMU1, PMP22, GPATCH11, P2RX5, CYP7A1, XK, ACTR1A, PCSK7, ITPR3, ZNF638,
CAPN2, SLC5A7, WDR5B, CLPB, ACTA1, EHHADH, TMEM87A, SLC9A7, NUP54, DNAAF11, AKTIP, GPHN, TMEM207, MRPL18, ACBD3, USP33, ACAD11, SEZ6L2, KIF5B, MPLKIP, PELI3, EPHB2, MMP13, MTRFR, TPD52L3,
TMEM86B, UPK3BL1, CAPZA1, SYNC, PLD2, MED30, QDPR, ZCWPW1, P2RX6, ZDHHC12, IHH, PRPH, SLC30A9, TMEM143, INSC, SAR1B, MCAM, MRPL20, RHOV, HSPB2, BSCL2, LYSMD1, VDAC3, NSMAF, SURF2,
GFUS, SKP2, NDUFAB1, PLP1, GSTM3, ORC5, ASIC5, MECOM, HSPB8, REL, MMP9, SAMD3, FLNC, GMPR, COMMD9, NDUFB4, BCL2, MIEN1, CD55, PRXL2B, PPL, ASB14, FAM228B, BCAS3, SIAE,
NFKBIB, NAA10, ADAM19, PHYHIPL, MVK, TLR8, PROSER1, SENP5, ANXA2, TTC9C, POMT1, FKBP11, ADAMTSL4, PUS7L, HMOX1, CDKN2D, KLRD1, BORA, SNRPB2, UFC1, UBE2R2, KCNJ14, ENTPD3, FKBP2, KCNK9,
SLC16A1, MARCHF5, LRP12, SYT15, PPP2R2B, IFNGR1, ERCC5, LSM3, UBE2V1, GLB1L, PPP2R2A, SPDL1, NDUFB8, GRK4, CD151, SIAH3, GJA3, CCDC186, PDGFD, NUBP1, LAYN, PRSS37, ADIPOR1, CDK2AP1, SVIP,
TRIP4, ESYT1, ZNHIT1, CD69, TBC1D2B, ADAM23, MUC6, BIN1, WDR41, SIGMAR1, TMEM147, ZZEF1, KLK7, ANO10, ANKRD29, HSPB1, MRPL12, BFAR, CHMP3, RAB13, TYW1, BATF, CA1, RAB7B, TIMM23,
PLAAT5, NAPSA, PGLYRP2, POLR3G, E2F6, H1-3, RAB2B, TTK, NOP9, PAFAH1B1, YTHDF3, PEX16, LGALS8, LCP1, ENPP4, CAMK2G, CNIH1, CDCA7, EI24, TOP3A, RARS1, PLAU, TMPRSS5, FBXO3, IL6ST,
BCKDHB, VWA5A, P2RY2, FCHSD2, TIMM10, GRIN3B, ADAM9, ISOC1, SC5D, ATIC, SLC45A3, WASHC3, TARS2, AP3S1, RET, GLUL, TALDO1, CHD9, GPR143, MAP1LC3B, NPAS3, LAMP1, TYW2, LIFR, GLRA4,
APLP1, GLRX3, PLCE1, PFKFB2, PAQR7, MTAP, LMTK1, ABRAXAS2, GLRX, TONSL, SCN9A, OCM, KRT25

Low expression (313):
PRSS33, NEMP2, IL17RA, KIF4A, OSGEP, SYT5, PLA2G3, TOM1L1, ALAS2, MOV10, VAX1, OR5I1, NECAP2, WDR38, LYPLAL1, SLC25A38, OTUB2, PRSS45P, ALG3, CIMIP5, GCM2, C3AR1, NOX4, NPFF, EGFR,
SLC6A16, CATSPERG, ZPLD1, NSMCE4A, GSC2, PLCXD3, B3GALT2, NMU, PCDHGA7, GRB7, ZNF14, UCMA, CXCR1, SPNS3, GPR20, LOC152586, PCDHGB6, CPXM2, HIC1, TKTL1, HK3, GPR3, PKNOX2, TBC1D16, SCARF1,
FXYD5, SSTR1, CCDC59, CCAR1, PNISR, ZFP41, ARID5A, RS1, HIF3A, UNC5D, LCN10, OTUD6A, CD68, FRMD6, KRT15, RTP2, NETO2, KDM6A, UNK, SERPINA7, NSL1, MAP7D3, NDST1, PRRC1, CNFN,
CEP57L1, APH1B, GLCE, ZNF616, ZC3H6, SEC61A1, TNFAIP2, ZNF551, FANCB, ADAM18, SLC26A3, CHP2, AGMO, SIPA1L1, RIPOR2, COL22A1, HACL2, MAP3K10, DCAF12L2, SDCCAG8, PCDHGA6, PABPC4L, PCDHGA10, HIVEP2, PCK2,
VPS13B, ZNF865, MMP14, ZNF658, TMEM91, TROAP, SAFB, UGT2B7, C8orf76, PRG2, HIPK4, TIAM2, ZIC1, CPSF7, MAS1, BAHCC1, THBS4, ZNF292, TULP3, CRNKL1, SPATA4, KCNF1, CAMK2A, IL20RA, SUCLG2,
SLC22A6, OR9Q1, PIBF1, RGS12, SEMA3G, FOXS1, ACYP1, DLG3, USF3, RIC1, SNX15, PNLIPRP2, ARL4A, IYD, ST14, NCKAP1L, FAM110D, REC114, WFDC5, PLCG1, AQP2, MARVELD1, XRN2, IGSF6, PKP4,
PLK2, UBTF, FBXO48, NPAS2, RASD2, ATF5, IGFBP1, SERGEF, FOXO1, LZIC, FRMPD2, SLC17A4, SNX4, PTK2, RBFOX2, MYO1H, COL8A2, ACTL9, NEK8, LOXL2, CIMIP6, CLDN19, KCNU1, TMEM164, NLRP9,
OXGR1, IFI44L, DSTN, C16orf96, SLC47A1, SLC35D4, LRRC38, MPZL3, ZBTB44, SPAM1, DMRTB1, KIF16B, GAL3ST3, DLGAP1, MARCHF4, GLDC, CTDSP1, OR52I2, TRPC7, GPR161, SPMIP8, SEPTIN12, CFB, MPPED2, ARHGEF39,
GPR15, ANKRD60, ALX3, SLC39A1, EIF4EBP1, TNRC6B, STUM, TNRC6C, SYT1, IL17RE, ADGRD1, UNC5C, RASAL3, ALDH6A1, SOX4, GPR146, BCL2A1, ETV5, TAF6, BMP2, FOXJ2, UBE2D1, SCN3A, FZD3, KMO,
SH3BP2, KLF4, CNOT3, SAP30BP, SPAG8, LIF, PTPN2, PCOLCE, EDN1, JAG1, BHLHE40, NAA35, SRSF6, TXN2, ADAMTS8, PDZRN3, EBF1, PPP1R16A, GDF1, RREB1, CYRIA, GRIK3, BORCS7, SNX33, EPOR,
FGF8, URM1, ZNF565, TMEM52, DIDO1, OPN3, CYP2C8, RPP25L, FGF5, ARHGAP32, TSNAX, KLK12, ZIC2, OSR2, SLC60A1, OSBPL3, ZFP36L1, ABTB2, RFX4, DRD1, LSM6, GPR26, SLMAP, PLK5, GRIK4,
PRSS57, PPP1R10, TBPL2, FOS, SMC4, DPY19L3, SAMD8, HLTF, CD300A, FER1L5, VEGFA, KLHL41, AQP3, GASK1B, CXCL14, KCTD12, SUSD5, FKBP10, IFT38, HES1, KLF5, OR10J5, LAMP3, TTYH1, PDX1,
ZDHHC23, CSF2RA, TRAF4, LRRK2, BTNL2, STARD8, EMILIN1, CCR8, GP9, LPAR5, TRIO, FOXF2, ANPEP

Set: intermediate stratum of r5Lim
